# ventral channel glial cell

Organism: Drosophila melanogaster
Source: Alliance of Genome Resources curated wild-type expression

Surface-associated, channel glial cell that lies at the ventral-end of the channel above the neuropil. There are two of these cells per hemisegment and their processes form, along with processes from the dorsal channel glia, a sheath structure that covers the inner surface of the dorsoventral channel. It develops from neuroblast NB7-4 (Beckervordersandforth et al., 2008).

Genes expressed here (8):
- CG3168 (uncharacterized protein): (embryonic stage 16, RNA in situ) PMID:18296030; (embryonic stage 15, RNA in situ) PMID:18296030; 1 more
- svp (seven up): (embryonic stage 13, in situ reporter) PMID:18296030; (embryonic stage 14, in situ reporter) PMID:18296030; 2 more
- en (engrailed): (embryonic stage 15, in situ reporter) PMID:18296030; (embryonic stage 9, in situ reporter) PMID:18296030; 8 more
- cas (castor): (embryonic stage 16, immunohistochemistry) PMID:18296030; (embryonic stage 13, immunohistochemistry) PMID:18296030; 2 more
- zfh1 (Zn finger homeodomain 1): (embryonic stage 15, immunohistochemistry) PMID:18296030; (embryonic stage 14, immunohistochemistry) PMID:18296030; 2 more
- CG5080 (uncharacterized protein): (embryonic stage 13, RNA in situ) PMID:18296030; (embryonic stage 16, RNA in situ) PMID:18296030; 5 more
- ftz (fushi tarazu): (embryonic stage 15, in situ reporter) PMID:18296030; (embryonic stage 12, in situ reporter) PMID:18296030; 11 more
- moody (moody): (embryonic stage 16, RNA in situ) PMID:18296030; (embryonic stage 15, RNA in situ) PMID:18296030; 2 more

Identifier: FBbt:00001296
Synonyms: V-CG
Parent terms: is a larval channel glial cell
